positive regulation of G2/MI transition of meiotic cell cycle
Rattus norvegicus, Gene Ontology annotations

Any signaling pathway that activates or increases the activity of a cell cycle cyclin-dependent protein kinase to modulate the switch from G2 phase to MI phase of the meiotic cell cycle.

Identifier: GO:0110032
Parent terms: is a regulation of G2/MI transition of meiotic cell cycle; is a positive regulation of meiotic cell cycle phase transition; is a positive regulation of cell cycle G2/M phase transition
Regulates: positively regulates G2/MI transition of meiotic cell cycle
Aspect: biological process
Evidence codes: IBA biological aspect of ancestor

Genes annotated directly (2):
- Cdc25a (cell division cycle 25A): involved in, IBA
- Cdc25b (cell division cycle 25B): involved in, IBA
